vvl (ventral veins lacking)
Drosophila melanogaster, TFLink, small- and large-scale evidence

Targets (6):
- btl (breathless)
- phtm (phantom)
- sli (slit)
- Sox15 (Sox box protein 15)
- vg (vestigial)
- vvl (ventral veins lacking)
